Disease: hypomyelinating leukodystrophy 11
Species: Xenopus laevis
Database: Alliance of Genome Resources disease annotations
Description: A hypomyelinating leukodystrophy characterized by autosomal recessive inheritance of delayed psychomotor development and other neurologic features associated with hypomyelination that has material basis in homozygous or compound heterozygous mutation in the POLR1C gene on chromosome 6p21.
Identifier: DOID:0060792
Synonyms: 4H leukodystrophy 3; HLD11
Parent terms: is a autosomal recessive disease; is a hypomyelinating leukodystrophy
Evidence codes: IEA electronic annotation

Associated genes (1):
- polr1c.L (RNA polymerase I and III subunit C L homeolog): implicated via orthology, IEA based on POLR1C (Hsa)
